Organism: Homo sapiens
Source: Rat Genome Database disease ontology annotations
Evidence codes: IAGP association of genotype and phenotype

Genes annotated directly (15):
- PUF60 (poly(U) binding splicing factor 60): IAGP from ClinVar
- MKS1 (MKS transition zone complex subunit 1): IAGP from ClinVar PMID:16415886
- TINF2 (TERF1 interacting nuclear factor 2): IAGP from ClinVar PMID:18252230
- GLI3 (GLI family zinc finger 3): IAGP from ClinVar PMID:25741868
- ATP13A2 (ATPase cation transporting 13A2): IAGP from ClinVar PMID:25741868
- DEAF1 (DEAF1 transcription factor): IAGP from ClinVar
- DES (desmin): IAGP from ClinVar PMID:17325244
- NONO (non-POU domain containing octamer binding): IAGP from ClinVar PMID:25741868
- AUTS2 (activator of transcription and developmental regulator AUTS2): IAGP from ClinVar PMID:25741868
- NSD1 (nuclear receptor binding SET domain protein 1): IAGP from ClinVar PMID:15452385
- MMACHC (metabolism of cobalamin associated C): IAGP from ClinVar PMID:19370762
- ROR2 (ROR family WNT receptor 2): IAGP from ClinVar
- ANTXR2 (ANTXR cell adhesion molecule 2): IAGP from ClinVar PMID:12973667
- PPFIA3 (PPFI scaffold protein A3): IAGP from ClinVar PMID:25741868
- DOK7 (docking protein 7): IAGP from ClinVar; IAGP from ClinVar PMID:25741868

Further genes annotated to more specific terms (14):
ABCA5 ABCC9 ATP6V1B2 DYNC2I1 FGF7 GALNT13 KCNH1 KCNK4 KCNN3 PDGFB REST SOS1 TBC1D2B ZNF862

Disease: gingival overgrowth
Excessive growth of the gingiva either by an increase in the size of the constituent cells (GINGIVAL HYPERTROPHY) or by an increase in their number (GINGIVAL HYPERPLASIA). (From Jablonski's Dictionary of Dentistry, 1992, p574)
Identifier: DOID:3086
Synonyms: gingival enlargement; gingival overgrowths
Parent terms: is a gingival disease
Child terms with annotated genes: gingival fibromatosis (11); neurodevelopmental disorder with seizures and gingival overgrowth (1); gingival hypertrophy (1); Gingival Hyperplasia (2); Facial Dysmorphism, Hypertrichosis, Epilepsy, Intellectual/Developmental Delay, and Gingival Overgrowth Syndrome (1)
